Organism: Homo sapiens
Source: Human Phenotype Ontology gene annotations

Genes with this phenotype in their diseases (6):
- AP1G1 (adaptor related protein complex 1 subunit gamma 1): Usmani-Riazuddin syndrome, autosomal dominant (OMIM:619467, 1/7)
- ATXN7L3 (ataxin 7 like 3): Harel-Tora neurodevelopmental syndrome (OMIM:621377, 1/9)
- CDC42BPB (CDC42 binding protein kinase beta): Chilton-Okur-Chung neurodevelopmental syndrome (OMIM:619841, 1/14)
- PTBP1 (polypyrimidine tract binding protein 1): STAD syndrome (OMIM:621495, 1/26)
- SMC3 (structural maintenance of chromosomes 3): Cornelia de Lange syndrome 3 (OMIM:610759, 2/13)
- SOX6 (SRY-box transcription factor 6): Tolchin-Le Caignec syndrome (OMIM:618971, 1/19)

Further genes annotated to more specific terms (4):
MARK2 MYMX PIGQ PRR12

Phenotype: Hooded eyelid
Eyelid partly covered by skin when eyes are open.
Identifier: HP:0030820
Parent terms: is a Abnormal eyelid morphology
Child terms with annotated genes: Hooded upper eyelid (4)
